# positive regulation of leukocyte mediated cytotoxicity (GO:0001912)

Organism: Mus musculus
Source: miEAA, GO Annotations indirect mature

microRNAs (2):
- mmu-miR-122-5p
- mmu-miR-33-5p
